Organism: Canis lupus familiaris
Source: miRDB v6.0
Method: targets predicted by MirTarget, scored from 50 to 100; a score above 80 is most likely real

Predicted targets, score 80 to 90 (19):
- C37H2orf80 (chromosome 37 C2orf80 homolog)
- CTPS2 (CTP synthase 2)
- CXXC4 (CXXC finger protein 4)
- H2BC8 (H2B clustered histone 8)
- HSH2D (hematopoietic SH2 domain containing)
- IGF2R (insulin like growth factor 2 receptor)
- IRAK1 (interleukin 1 receptor associated kinase 1)
- ITGBL1 (integrin subunit beta like 1)
- MDM4 (MDM4 regulator of p53)
- MIS18A (MIS18 kinetochore protein A)
- NOP16 (NOP16 nucleolar protein)
- PLA2G12B (phospholipase A2 group XIIB)
- PURG (purine rich element binding protein G)
- RAPGEF6 (Rap guanine nucleotide exchange factor 6)
- RILPL1 (Rab interacting lysosomal protein like 1)
- SEC24D (SEC24 homolog D, COPII coat complex component)
- TEX55 (testis expressed 55)
- TLCD2 (TLC domain containing 2)
- TMTC1 (transmembrane O-mannosyltransferase targeting cadherins 1)

Predicted targets, score 90 to 100 (13):
WIPI2, ZFYVE1, CD47, CENPBD2, LEP, ETV5, ZMAT2, VAPB, SEH1L, MAT2A, GADL1, NUMB, STX10

Transcript models since retired from RefSeq, score 80 or more (69):
- XM_003435411
- XM_005617294
- XM_005618647
- XM_005623627
- XM_005623922
- XM_005625902
- XM_005628340
- XM_005628341
- XM_005628342
- XM_005629889
- XM_005632753
- XM_005635787
- XM_005635788
- XM_005639455
- XM_005639456
- XM_005639457
- XM_005641144
- XM_005641145
- XM_005641146
- XM_005641201
- XM_005641559
- XM_005641802
- XM_005641803
- XM_005641805
- XM_014107772
- XM_014107773
- XM_014109543
- XM_014109688
- XM_014111126
- XM_014111128
- XM_014111221
- XM_014111304
- XM_014111305
- XM_014111306
- XM_014111307
- XM_014111308
- XM_014111309
- XM_014111310
- XM_014111311
- XM_014111312
- XM_014111352
- XM_014111353
- XM_014111354
- XM_014111489
- XM_014111592
- XM_014111867
- XM_014111922
- XM_014111923
- XM_014111924
- XM_014112499
- XM_014113242
- XM_014116040
- XM_014116042
- XM_014117560
- XM_014117561
- XM_014117562
- XM_014117563
- XM_014117564
- XM_014117566
- XM_014117697
- XM_014117698
- XM_014117699
- XM_014117700
- XM_014117701
- XM_014117702
- XM_014122728
- XM_847404
- XM_849570
- XM_862810

microRNA: cfa-miR-589
